GO term: proteasome regulatory particle, lid subcomplex
Species: Caenorhabditis elegans
Database: Gene Ontology annotations
Description: The subcomplex of the proteasome regulatory particle that forms the peripheral lid, which is added on top of the base subcomplex.
Identifier: GO:0008541
Parent terms: is a protein-containing complex; part of proteasome regulatory particle
Aspect: cellular component
Evidence codes: IBA biological aspect of ancestor; IEA electronic annotation; ISS sequence or structural similarity

Genes annotated directly (1):
- dss-1 (putative 26S proteasome complex subunit dss-1): part of, IEA; ISS PMID:18471277

Genes annotated directly: part of, IBA (11):
rpn-9, rpn-12, rpn-13, rpn-3, rpn-8, rpn-6.1, F37A4.5, rpn-6.2, rpn-5, rpn-7, rpn-11
